larval ventral multidendritic neuron vdaD
Drosophila melanogaster, FlyBase phenotype annotations (phenotypic class, or the anatomical structure affected)

Larval class III multidendritic neuron with its soma in a relatively posterior and ventral position in the ventral vdaA-D cluster (Grueber et al., 2003; Orgogozo and Grueber, 2005; Veling et al., 2019). Its axon fasciculates with the segmental nerve (Campos-Ortega and Hartenstein, 1997).

Identifier: FBbt:00002058
Synonyms: vmd1
Parent terms: is a larval segmental nerve sensory neuron; is a larval ventral cluster group multidendritic neuron; is a larval multidendritic class III neuron

Genes whose perturbation gives this phenotype (1):
- insc (inscuteable): insc<22> (increased number) PMID:11171389
